insulin resistance; obesity
Homo sapiens, Harmonizome dataset GAD Gene-Disease Associations

disease cluster belonging to disease group metabolic (Genetic Association Database)

Set type: disease
Association: gene-disease associations curated from genetic association studies
Measurement: genetic association by data aggregation from genome-wide association and other genetic association studies

Genes (23):
SERPINE1, INSIG2, CYBA, APOE, ADIPOQ, APOA5, TNF, ADRB3, PIK3R1, NR3C1, PNPLA5, LEPR, PNPLA4, PIK3CB, FTO, PPARG, TLR2, PNPLA1, INS, PNPLA3, PNPLA2, STAT3, TLR4
